regulation of trans-synaptic signaling by BDNF, modulating synaptic transmission
Mus musculus, Gene Ontology annotations

Any process that modulates the frequency, rate or extent of trans-synaptic signaling by BDNF, modulating synaptic transmission.

Identifier: GO:0150035
Parent terms: is a modulation of chemical synaptic transmission
Regulates: regulates trans-synaptic signaling by BDNF, modulating synaptic transmission
Aspect: biological process
Evidence codes: EXP inferred from experiment; IDA direct assay; IMP mutant phenotype

Genes annotated directly (2):
- Syt4 (synaptotagmin IV): involved in, EXP (occurs in glutamatergic synapse; occurs in hippocampal formation) PMID:19448629; IDA (occurs in glutamatergic synapse; occurs in hippocampal formation) PMID:19448629; IMP (occurs in glutamatergic synapse; occurs in hippocampal formation) PMID:19448629
- Slitrk5 (SLIT and NTRK-like family, member 5): involved in, IDA PMID:26004511; IMP PMID:26004511
